Organism: Homo sapiens
Source: ChEA3, ReMap ChIP-seq library
Content: genes near the strongest ChIP-seq peaks of the factor, merged over experiments

Putative targets (1454):
NR1D1, EEF2K, EEF2, SNORD37, BORCS6, MIR6775, MALAT1, MSL1, PTMA, MIR1244-1, TMEM107, DAPK3, SNORD118, VAMP2, PER1, EPB41, KLF16, LINC01270, LINC01271, ABHD17A, GBA1, ZFTRAF1, KIFC2, PIAS4, HNRNPF,
TBC1D17, PNKP, TNFRSF14, MAFF, AKT1S1, SH2D3A, CALR, RALGDS, SNORD3J, SNORD88B, MIR6515, SNORD88A, KDM6B, PTCH1, RITA1, DDX54, RAD23A, TNFRSF14-AS1, EGR1, SNORD88C, ACP4, SCYL1, IER2, STX10, PCGF2,
ALDH3B1, CIRBP-AS1, C19orf48P, FZR1, ATP6V0C, ATF4, RBCK1, FAM174C, UNC93B1, FARSA, JUNB, AMDHD2, ENTREP3, UBE2V1, SREBF1, VAV1, DOHH, RN7SL636P, MIR22HG, KRT7, LINC00592, LINC02874, PTOV1-AS2, PSMB3, WDR81,
PLA2G6, IRF2BP2, MIR6883, MIR5684, KRT7-AS, CIRBP, RNA5SP440, DHX34, DDIT4-AS1, GSK3A, MIR4749, CD37, AURKB, FOXH1, KRT86, FARSA-AS1, CISD3, SCAMP3, TMEM277P, HES5, EFEMP2, FTL, DPH2, MIR4726, ENO1,
NRL, MIR4750, ENO1-AS1, SLC38A2, MIR22, PTOV1-AS1, NAGLU, ATP6V0B, DCAF11, DDIT4, TRIP10, PPP1R16A, DUSP2, H2AX, C2CD2L, PTOV1, DUS3L, GPR108, HOXC4, ICAM5, MIR637, HOXC5, DUSP1, ICAM4, ESYT1,
ZC3H10, HMBS, RNU6-866P, RPS15, TRIB3, MIR6791, TMEM88, PPP1R37, ERF, APC2, GEMIN7-AS1, CFL1, MIR615, TONSL, DBP, LINC01971, RNU6-304P, PANK4, FTH1, CTSW, HOXC8, RPL41, GPR32, MUS81, TENT5B,
HLA-DMA, BRD2, YTHDF1, KLHL24, ASPSCR1, THBS3, GADD45GIP1, CAPN10-DT, CAPN10, MTX1, MARK4, GEMIN7, MIEF1, BAX, CYB5D1, HOXC-AS1, GABARAP, DDB2, PHF23, KCNK15, PRR22, MIDN, PNPO, SP2-AS1, KCNK15-AS1,
STIP1, DVL2, TLCD2, TAPBP, SCAMP4, LTBP4, GET3, BEST2, ADAT3, FIBP, LINC01754, GZF1, FITM1, LINC01431, CCN5, B4GALT2, S100A6, MRPL24, CCDC85B, SRSF3, KRT80, ANKMY1, DPAGT1, HSD17B1, GDF15,
FOS, SNAI1, COA7, ACTG1, ZNF296, TRIR, RNH1, PBXIP1, ASB6, LINC00963, PRDX2, PRCC, PSME1, TNPO2, MAST3, FEM1A, SLC25A6, EMC9, PTDSS2, CEMP1, HOXC-AS2, C9orf50, VMA12, POLDIP2, NACC1,
MIR4723, ASTL, TRMT1, NOTUM, SARM1, JMJD8, SEBOX, MIR3178, HSD17B14, VPS11, STUB1, RNU6-495P, MAN1B1-DT, MVP, MAN1B1, PYGO2, PAGR1, CREB3L4, CYSRT1, ELP5, IL12RB1, RNF224, MLLT6, ID3, MIR6737,
CA11, RNPEPL1, MIR7703, MRPL34, NDUFS8, GALE, RGS9BP, CTDNEP1, ZBTB22, PRRT2, BABAM1, BBC3, RGL2, UQCC6, RNF208, TDG, SLC39A1, HOXC9, MIR5695, IMP4, VMA22, MARCHF9, MAP2K3, AGTRAP, SHC1,
SLC34A3, CKS1B, PRR15L, RPS19BP1, ANKRD27, PEDS1-UBE2V1, PTGES2, PEDS1, MIR4258, C19orf25, PTGES2-DT, WDR24, REPIN1, CDK4, S100A5, HNRNPH3, REXO1, NAIF1, SLC25A25, VTN, CIC, RHBDL1, TMEM141, LZTS2, CCND1,
SLC51B, ZFP36L2, RABL6, SERPINE1, GIGYF1, C5AR2, CCDC183-AS1, SYCE2, ZNF775, SLC25A25-AS1, TLE3, CCDC183, SNRPA, GBGT1, PHKG2, PCK2, MAZ, ACTMAP, PBLD, KHSRP, RNF31, LINC01970, GPR4, OPA3, EEIG1,
LINC01126, PSME2, CRTC2, TUBB4B, C3, HOXA5, ANO9, TMEM265, BIRC7, BAG1, FLAD1, MIR3190, FSCN2, CHMP5, NEAT1, SLC6A16, PPP1R15A, DNAJB12, MIR4734, HOXA4, DDA1, MCRIP1, USHBP1, PLTP, LINC00106,
SBNO2, IER5, IPO13, HOXA-AS3, CEACAM19, STC2, PSAP, ANKLE1, PLEKHA4, ZNF526, CLDN7, HTATIP2, RHOT2, MIR3652, SLC16A3, NAA40, PPP1R27, MIR196A2, DEDD2, LINC00184, PCIF1, MIR7113, HSP90B1, ATP5F1D, STK11,
EFNA2, FOSL1, SNORA80B, PIH1D1, ABHD8, ARHGAP45, TONSL-AS1, ALDH16A1, MIR3189, HOXA6, RN7SL838P, H2AC8, SET, RNASEH2A, H2BC8, NME1-NME2, NME1, COASY, TUBB, ODC1, EIF4A1, IFT81, LTBP3, RNA5SP383, SNORA48,
NATD1, DAND5, CDK5, HOXA3, NXT1, INSIG1, HCFC1R1, NEURL2, HOXC6, IRF9, THOC6, LITAF, SNORD41, SNORD10, HNRNPL, MIR3196, AP1S1, HINFP, CIAO2A, MIR612, SNORA67, SNX1, FIS1, FBXO31, MICOS13,
MIR6787, LONP1, SNORA52, PNPLA2, PKNOX1, PIDD1, CATSPERD, HMGN2, CD151, RIN1, RPLP2, KANSL1-AS1, CD68, SLC16A13, HBP1, BEST1, LINC00324, MIR4691, MED24, MIR324, HSD11B1L, DUSP28, MIR4653, SLC4A2, WDR90,
ZGLP1, TEF, BHLHE40-AS1, NUAK2, CRACR2B, ISG20L2, HCN3, P4HB, YBX1, RPL18, CIMIP2A, NME4, VILL, NDOR1, TMEM203, PHF20, SPHK2, BCL6B, MAP3K12, BHLHE40, CLDN6, TPRN, TMEM134, CTSA, SLC25A41,
METTL25B, SWSAP1, PGAP6, MDC1, BRMS1, CLK2, RARA, SCO2, ARHGDIA, HOXA7, HOXC-AS3, MBLAC1, CCDC57, LAMTOR4, PLEKHG2, HOXC10, EIF4G1, SNORD66, RDH5, ITGA7, BLOC1S1, MIR497HG, TNFRSF12A, FAM131A, SLC35C1,
FBXW9, MIR4530, H3C4, MCOLN1, DPM2, B4GAT1, TARBP2, ICAM1, DAXX, TNS4, MRPS2, VGF, TEKTIP1, HERPUD1, PA2G4, REC8, MIR497, AIP, IPO4, PINK1, NTMT1, ACBD4, MIR195, PACSIN3, YBX2,
MIR6084, H3C6, RNU6-147P, DECR2, ID1, SCAMP5, FBXL16, MIR6893, H2AC7, GNB2, STPG3, H2BC7, LINC01303, PLCD3, PTPN1, TMA7, RPP25, DKKL1, ISG20, STPG3-AS1, COL5A1, CCDC51, MBD6, PMVK, HRAS,
PC, ASB2, POLR2L, NELFB, TMEM250, DDIT3, BACC1, UAP1L1, ROPN1L, TSPAN4, SLC25A38, RNU7-38P, LRRC56, MRPL36, DDOST, C12orf76, NDUFS6, MIR10A, DLG4, SLC2A4, ZFP36, MLX, HOXB4, EIF4B, ADAMTSL5,
CYP27B1, SLC3A2, TAF6, H4C5, SLC43A1, CNPY4, ANKHD1, ANKHD1-EIF4EBP3, MIR3193, ZNF358, MPDU1, SNHG1, TOR4A, FBXL18, CBARP, ETS2, RNASEK-C17orf49, MACROD1, CCDC88B, ISOC2, SERPINF2, CTSB, WBP2, DAZAP1, NAB2,
PIERCE1, TYMP, RNASEK, U2AF2, TAF6L, TEAD2, ALOX12-AS1, SNORD25, TICAM1, PPP1R26-AS1, CD63, NEMP1, CSNK1D, CHMP4A, FLT3LG, CCDC9, MIR6131, MAP1LC3B, MIR616, CDK5RAP3, SHKBP1, HYOU1, SNORD26, PPP1R26, MIR7155,
GALT, MTFMT, CLDN9, NME2, NDST1, FKBP5, SIGMAR1, SNORD27, MIR6728, LCN15, GET4, ACTB, LRFN4, NDST1-AS1, REEP6, PCSK4, MGAT4B, EIF5A, PDP2, NFX1, PDPK1, LINC01816, WEE1, LINC01836, APEX1,
MIR6834, C11orf86, OSGEP, SNORD28, SSPN, TRMT112, LINC01165, PRDX5, MIR4292, ACADVL, COX5A, RHBDF2, BNIP3L, NDUFA7, RN7SL62P, VPS18, RHOBTB2, TM9SF1, TSSK4, RPS28, MDP1, ASMTL-AS1, SPATA25, MIR661, FDX2,
LYPLA2, MYADML2, SHFL, HES7, AP4M1, DPP7, EEF1AKMT3, ARMCX3, S100A3, MCM7, NT5DC2, EFNA3, JTB, BHLHE41, CIMAP1B, AGAP2, SLC20A1, SQSTM1, SACK1E, UNC13D, PLK5, ATRIP, PLA2G4C, PEBP4, SLC35F6,
CENPA, TRIP6, PRCD, SHISA7, MIR6875, SLC61A1, WDR46, DCTPP1, PIP4P1, AJM1, TBX6, H4C4, DHPS, SNORD30, LENEP, RPL13A, COL5A1-AS1, ARMCX6, PFDN6, SLC22A31, TPCN1, UCKL1, IL11RA, DRC10, WDR6,
UQCC5, ARMCX3-AS1, CELSR1, S100A4, DLGAP1-AS2, LINC02212, PHPT1, CCDC106, RN7SKP150, YPEL5, MIR6827, MIR6752, ZNF789, C19orf81, SNORD22, SLC25A51, COTL1, POLR2G, NR1H3, LPIN2, METTL1, EPOR, PNPLA7, PIM2, DENND4B,
QTGAL, EPOP, MRPL43, SLC25A22, SRA1, SRRD, HPS4, DTX3, ZNF487, YPEL3, CD320, TWNK, UCKL1-AS1, ACP2, PCBP1, RBM18, MON1A, AVPI1, XPO6, MIR4658, SNORA11B, SRRT, RN7SL605P, KLF9, ARL2,
ARL2-SNX15, MRRF, FHOD1, SLC17A7, PANO1, RNF223, CLDN15, TMEM52, MIR6831, RINL, MRPL41, PHYKPL, METRN, SLC35A4, DPH1, MIR6784, MIR6745, RNF40, EIF1, ZC3H4, SAE1, CD7, APBB3, RNU4-14P, SPRYD4,
PTBP1, PIP4K2C, SNORD32A, MCRIP2, KLK1, OGDH, GGA2, BOD1, SLC16A11, NANOS3, H1-3, PCBP1-AS1, FAM174B, LINC01484, MXD3, MNT, BCAT2, MIA, MIA-RAB4B, PRMT3, KANK2, SLC7A5, HOXB6, MIR92B, TIMM10,
HOXB3, SMIM24, PELATON, RAB14, KCNB1, PIP5KL1, KCTD2, SNORD33, METTL26, MAMDC4, MIP, PINK1-AS, ARHGEF25, SPATA2L, PYCR1, MT-TH, H2BC5, MT-TS2, MT-TL2, USP39, MT-ND5, TRAPPC14, SEPHS2, SNORD34, NR2F6,
THRA, CFAP119, HOXB5, OLMALINC, MT-ND4, GATAD2A, ZNF706, ALG1, MIR6873, TMEM150A, MT-ND4L, SDC4, MT-TR, RNF181, SNORD35A, NAGPA, RBM6, H1-4, FBXL19, MIR3940, TOR3A, MT-ND3, NAE1, FBXL19-AS1, MT-TG,
SLC35D4, TFAP4, LRRC25, NUDT19, SNORA80C, TP53RK, PVR, NR1D2, SENP3-EIF4A1, EIF4EBP3, SLC68A1, UBXN6, MT-CO3, ANAPC11, TIMELESS, CALML6, UPP1, LINC00322, ALYREF, NKIRAS1, MRPL28, GPS2, ASIC3, SMAD6, DYRK1A,
FBXW8, GAMT, RPL36, RNU6-362P, MT-ATP6, TRNP1, MT-ND6, MT-ATP8, HSDL1, NPW, N4BP1, MT-TK, DNAAF1, ZNF598, MT-TE, MT-CYB, PRELID1, RAB24, LCN12, TCIRG1, RNU6-384P, POP7, MAPK1, HDGFL2, NPFF,
LINC01267, LYL1, GPT, COQ4, HOXB-AS3, SOX15, RN7SL219P, SH3GL1, ID2, MT-CO2, ZNF628, LCN2, CHAF1A, FLOT1, ATP5MF, MT-TD, MT-TS1, IER3-AS1, TMC6, TMC8, UFSP1, ATP5MF-PTCD1, PGPEP1, TRUB2, PRPF19,
ZNF778, ID2-AS1, PTCD1, ARFGAP2, C19orf73, LINC01220, APRT, HDGF, PPFIA3, RAB4B, CASC3, SBNO1, MIR8072, RAB4B-EGLN2, PLEKHH3, HTR1D, MRTFA, ZNF507, MIR4462, C1QTNF6, CUTA, PTEN, RTN2, ERCC1, PPM1N,
RNU6-1241P, MIR6879, PLXNB1, LIN7B, CDCA3, USP5, ZNF581, MIR23A, SENP3, AEN, HOTAIR, SLC8B1, HOXB-AS2, MIR27A, CAMK1, RBM15B, PLBD2, MIR24-2, KLLN, MT-TT, MT-CO1, MT-TY, TMEM132B, MT-TC, PLIN2,
MIR6758, MT-TN, HOXA-AS2, H2BC6, ZNF580, MT-TP, LINC01714, MT-TA, CKM, TSPAN31, GRN, CCDC24, PKN3, MT-TW, LINC01730, MYH9, LINC01234, NPB, ZNF263, CPEB4, IER3, MIR5010, MIR106B, LINC00921, SLC35A2,
GRPEL2, MEF2D, BICDL2, ALOXE3, MIR7-3, MIR93, CRB2, HSF4, NUP50-DT, ITPRIPL2, LINC01503, NUP50, TAFAZZIN, DNASE1L1, PKN1, CENPM, MIR25, DYNC1H1, PTPN18, PKLR, ZBTB3, FOSB, HAPSTR1, ORAI3, MGA,
SNORA70, MT-ND2, MIR877, MT-TM, MT-TQ, PPP1R3E, RN7SL573P, HOXA10-AS, HOXC11, TRADD, PNPLA6, C15orf61, MT-TI, ANGPTL6, MIR365A, IL40, FBXL8, TERF2, CEND1, PITPNM1, RHOV, IQCH-AS1, P2RX7, MILIP, MIR4309,
SYNGAP1, MAFG, ANTKMT, MUC1, BATF2, ABHD4, HIRA, NOL3, FDPS, STK4-DT, MIR7974, SLC13A3, STK4, GPR176, MANF, B3GNT9, SLC35B2, MIR33B, HEXIM1, LIF-AS1, UBE2S, ARID3C, MIR4647, HOXB2, KCNH4,
COQ7, MIR425, BCL2L2-PABPN1, ARMC9, ATP5ME, PPP1R35, ACHE, PLPPR2, ABCF1, DAD1, PYCR2, GMPPA, FLCN, MT-ND1, NDUFAF3, IGF2R, MT-TL1, FASTK, RPL23, RNU6ATAC18P, RIOK3, RARA-AS1, C22orf39, MYL5, TCEANC,
MIR191, NACC2, RTN4RL1, RPS14, MAX, TNFAIP3, MIR7-3HG, RN7SL303P, HCRT, SSNA1, MIR196B, LCN8, CYTH2, UBXN1, ANAPC2, ELAVL3, MIR3663HG, TREX1, ZBTB7B, YDJC, CCDC197, MIR6800, NCAPH2, RNU6-1243P, SNORA57,
CSKMT, PPAN-P2RY11, C11orf98, MIR6777, PPAN, GASAL1, LAMTOR1, SAPCD2, RPS11, C8G, PDK2, BBLN, RN7SL121P, SECTM1, DAPK2, C10orf95, HOMEZ, CDK2AP2, UROD, TSEN2, LMF2, LINC02913, MIATNB, TATDN2, KCNQ2,
OVCA2, NSMF, HCFC2, C8orf74, GLT8D2, CDC25B, CENPB, MIR7114, SNORA21, PEX11G, PRDX6, LINC02692, COQ8B, H1-0, NRSN2-AS1, ZNF512B, NFE2L1, SNX15, DDX39A, ZNRD2-DT, FBXW5, ZNRD2, MSC, HOXA2, TIGD5,
AMOTL2, VASP, VSIG10L, MEX3D, COL8A2, PHF1, HECTD3, MRPL40, DALRD3, RNA5SP479, HM13-AS1, KLC3, RNU6-1238P, SNX32, BCL2L2, ZNRF4, LASP1, ZSWIM1, ZNF771, CLCF1, MIR4470, IFI30, ARMC12, CD248, POLR2E,
SMIM7, C1orf167, ASPH, HOXB-AS1, ATP13A3-DT, MIR548H2, SNORD105, MT-RNR2, ISG15, HSPA9, MDS2, UQCC3, DNASE1L3, THUMPD2, MT-TV, RARG, COMTD1, GCAT, MIR6516, SNORD35B, SPEF1, SCARNA16, ARRB2, KAT5, SLC33A2,
RN7SL477P, LINC01273, PHC2, RPS6KA4, WSB1, C10orf95-AS1, GNA13, TMEM109, PLAU, XRN2, ZDHHC7, CCDC116, NARF-IT1, COMMD3-BMI1, SNX30, MIR7106, GDPD3, MIR4522, ESRRA, TMEM232, NEU1, MIR3663, ZCWPW1, TMEM38A, SLC25A46,
SIAH2, ZNF362, ATP5MC1, USP2-AS1, H2BC12, USP2, MTM1, PIK3R6, ENTPD8, KIAA0513, EGLN2, ATP6V1G1, GPR152, ADISSP, NHERF2, ATP6AP1, UBA52, ZSWIM4, SPAG7, CEACAM16, MEPCE, LBHD1, TMUB1, ATP5PD, SRSF2,
H2AC12, ITPKC, SNORA21B, SLC9A5, COMMD3, RPA1, RNU1-91P, CABP4, NAPRT, RPSA, HES4, MIAT, RNU1-7P, MIR6741, PCYT2, MIR636, IL2RB, TNFSF9, PNP, OASL, UNG, SIAH2-AS1, PABPN1, TRIM8, MFSD11,
HSP90AB1, BCL7C, GIPC1, MIR3143, MIGA2, DLX2, SPACA4, NRSN2, DLX2-DT, CNTNAP1, TOMM34, MT-RNR1, TMEM102, ORAI2, BMI1, MT-TF, EEF1D, PLEKHG4, SMIM12, MED11, GOLGA2, TNFSF13, ABCA7, SMYD4, MIR762,
PDCD4, COPS6, CBX8, CTSD, WFIKKN1, ATOSB, RNU6ATAC38P, PPCDC, ACTR5, CTF1, SESN2, ALKBH2, TIMM13, NUP210, ENPP7, MIR647, ORAI1, PCID2, NARF-AS1, SNORD105B, SCNN1A, TNFAIP1, PDCD4-AS1, MIR6864, SLC12A7,
GHDC, FUBP3, PSMD9, MIR3163, HOXB8, PTGES, CABLES1, DLGAP1-AS1, RN7SKP17, VPS9D1-AS1, RNU6-30P, RHEBL1, SLC44A4, LSM10, IFT20, CATSPERH, VPS51, LINC02323, RELB, TLE6, RNA5SP252, RNU6-1018P, CUL4A, VPS28, CARS1,
PPP4C, RNF227, MIR181C, MIR181D, TM7SF2, RAB7A, STK40, MIR6865, SNORD82, RNASE4, H4C6, LEFTY2, INPP5A, FGF11, DDX55, MIR193B, DHDDS, SIRT7, ANG, HOXA1, FAM89B, SLC12A9-AS1, SWI5, MIR4286, PTP4A2,
PSMD2, LTBR, TPP1, GSN-AS1, TMEM14C, KXD1, PLCD1, EHMT2-AS1, SYT3, CEBPB, GNB3, RNA5SP448, TOPORS, LINC01841, ATF6B, ZNRF3, TRIM25, SNORD63, MAPK3, UBE2Q1, SNHG30, CCR10, EPG5, SPINK4, IER5L,
ADAM10, HRK, RAB13, MINDY2

Transcription factor: USF2 (upstream transcription factor 2, c-fos interacting)
